# mitochondrial complex IV deficiency nuclear type 12

Organism: Homo sapiens
Source: Rat Genome Database disease ontology annotations
Evidence codes: IAGP association of genotype and phenotype

A COX deficiency, benign infantile mitochondrial myopathy that has material basis in homozygous mutation in the PET100 gene on chromosome 19p13.2.

Genes annotated directly (1):
- PET100 (PET100 cytochrome c oxidase chaperone): IAGP from OMIM

Identifier: DOID:0070498
Synonyms: MC4DN12; PET100-RELATED CONDITION
Parent terms: is a autosomal recessive disease; is a COX deficiency, benign infantile mitochondrial myopathy
